PRKCE
Homo sapiens, Harmonizome dataset Hub Proteins Protein-Protein Interactions

protein kinase C, epsilon. Protein kinase C (PKC) is a family of serine- and threonine-specific protein kinases that can be activated by calcium and the second messenger diacylglycerol. PKC family members phosphorylate a wide variety of protein targets and are known to be involved in diverse cellular signaling pathways. PKC family members also serve as major receptors for phorbol esters, a class of tumor promoters. Each member of the PKC family has a specific expression profile and is believed to play a distinct role in cells. The protein encoded by this gene is one of the PKC family members. This kinase has been shown to be involved in many different cellular functions, such as neuron channel activation, apoptosis, cardioprotection from ischemia, heat shock response, as well as insulin exocytosis. Knockout studies in mice suggest that this kinase is important for lipopolysaccharide (LPS)-mediated signaling in activated macrophages and may also play a role in controlling anxiety-like behavior. [provided by RefSeq, Jul 2008] (NCBI Entrez Gene Database, 5581)

Link: http://www.ncbi.nlm.nih.gov/gene/5581
Set type: hub protein
Association: protein-hub protein associations from aggregated protein-protein interaction data
Measurement: association by data aggregation

Genes (189):
ACOT13, ACTA1, ACTB, ACTC1, ACTG1, ACTN2, ADAM17, ADAP1, AFAP1, AICDA, AKAP12, AKAP5, AKAP9, AKR1B1, AKT1, AP1B1, ATP5F1A, ATP5F1B, BAD, BAX, BMX, BRAF, BTK, C1QA, CAPZA2,
CAPZB, CASQ2, CAV3, CFTR, CHAT, CHCHD3, CKM, CNN1, COCH, COPB1, COPB2, COXFA4, CREB1, CRIP2, CRYAB, CSNK2A1, CSRP3, DECR1, DES, DNM1, DSP, ENO1, EVL, F11R, FBXW7,
FHL2, FYN, GABRG2, GAD1, GAD2, GAPDH, GJA1, GNA12, GNA13, GNAI2, GOLGA2, GRIN1, GRIN2B, GRIN2D, GRM5, GSK3B, H1-3, H4C8, HADHA, HADHB, HIF1A, HK2, HMOX1, HNRNPA2B1, HNRNPAB,
HNRNPD, HNRNPDL, HNRNPH1, HNRNPK, HRAS, HSPA1A, HSPA5, HSPB1, HSPD1, IDH3A, IGSF5, IQGAP1, IRAK1, IRS1, IRS2, IRS4, ITGB1, JAM2, JAM3, KIR3DL1, KRT1, KRT18, KRT8, LCK, LDB3,
LMNA, MAP2K1, MAP4K4, MAPK1, MAPK11, MAPK14, MAPK3, MAPK8, MAPK9, MAPKAPK2, MAPT, MET, MYBPC3, MYH2, MYH6, MYH7, MYH9, MYL2, MYOZ2, NOS2, NOS3, NREP, NRIP1, NSF, NUMB,
OCLN, OPRD1, OPRM1, PCDH12, PDHB, PDK1, PDLIM5, PDPK1, PECAM1, PHB1, PIK3C2A, PIK3CB, PIK3R1, PPP1R14A, PRKACB, PRKAR1A, PRKAR1B, PRKAR2A, PRKAR2B, PRKCA, PRKCE, PRKD1, PRKD2, PTGS2, PTK2B,
RACK1, RAF1, RASGRP3, RHOA, RPS18, RPS19, RPS3, RPS6KA2, RPS6KB2, SDHB, SERPING1, SLC25A11, SLC25A4, SLC25A5, SLC4A3, SLC6A2, SNCA, SRC, STAT3, TIAL1, TIAM1, TICAM2, TJP1, TMOD1, TMPO,
TNFRSF1A, TNNC1, TNNI3, TNNT2, TPM1, TRPV1, TUFM, UGT1A7, VCL, VDAC1, VIM, WASF1, YWHAB, YWHAZ
